cellular_component (part 3 of 4)
Homo sapiens, Harmonizome dataset LOCATE Predicted Protein Localization Annotations

The part of a cell or its extracellular environment in which a gene product is located. A gene product may be located in one or more parts of a cell and its location may be as specific as a particular macromolecular complex, that is, a stable, persistent association of macromolecules that function together. (Gene Ontology, GO_0005575)

Link: http://locate.imb.uq.edu.au/searchpages/HumanGO:0005575.shtml
Set type: cellular component
Association: protein-cellular component associations by sequence similarity to localization sequences
Measurement: association by computational motif search

Genes, continued:
ITM2C, GUCD1, COX7B2, E2F2, KCNJ12, GCLC, C6orf47, CCNH, GIGYF2, FCGR2B, FILIP1, IRAK1, KLK13, ANKRD44, DESI1, LOC283887, FAM167B, FAM218A, SLC19A4P, CCL25, LOC646071, EIF4E1B, APBA1, MTR, CYP1A1,
DNASE1L3, CYP51A1, LOC344382, ACTL8, CATSPER4, CAMKK2, MYOF, IFT88, CEACAM3, IPMK, GPC3, BCAP31, REDIC1, COMMD4, MED4, EIF3J-DT, ADAM15, DDX10, FRMD5, MLF1, ADAD2, CNIH1, BEST3, ACTA1, C2orf76,
PALM2AKAP2, ENTPD5, C8ORF60, DDX21, CYP27C1, ARNT, CXCR5, ALB, DNAJC11, KSR2, FOXO4, ARB2A, ADAM8, CCDC148, IGSF1, MTMR11, DOC2B, ABCC12, FYB1, MT-CO3, FERD3L, GIMAP8, CACNA1H, MUM1, KATNB1,
KDM1A, CHRNB4, CDH15, BRAP, CUL3, MSLN, MRPL15, ANO6, FASTKD1, LTV1, GPR174, GJA5, MRPL3, LNP1, AIP, FFAR2, ADHFE1, CCDC163, DUSP2, DDX6, ARMC10P1, CSNK2B, IFITM1, CC2D1A, GPR55,
BTD, CCDC86, ARHGAP23, KCNQ3, DAG1, IGHM, GNL2, HDGFL3, AKAP6, IFIH1, ABI3BP, BOK, LOC645626, ATG9A, INO80E, MYCNOS, CACNG1, MYO15A, MADCAM1, DGKE, CDC42BPA, EGLN1, CORT, IER2, IFNA16,
GREP1, CAVIN4, LILRA2, IMMP2L, DPM3, MFNG, CERS3, PLPPR4, CSN1S1, LINC00315, LOC441907, CENPC, DHX57, MRC2, GJA4, CDC42BPG, HSCB, FN3K, HNRNPH2, TRMO, LRRC30, EPHX4, GINS1, MDH1B, IKZF2,
B4GALT2, LOC285768, CHUK, EFR3B, ACTL6A, KRTAP12-2, CAMK2D, CNN2, CDC45, MAGEB2, CALHM4, DNAJC25-GNG10, DERA, MRAS, C1orf174, DNHD1, GRM1, CTAGE3P, CYP46A1, GSDMA, BSG, ADGRF4, GPATCH2, ERVMER61-1, D2HGDH,
KDM1B, LOC93463, GASK1A, LOC644303, C19orf47, MON1A, CIMIP6, MROH2A, CHST10, CABP4, GOSR2, FADS1, AVPR2, CCDC9, MT1L, CHRNA7, MPZL1, CD72, FKBP5, GDAP1L1, MRPL44, C4A, CDK7, EPC2, CHEK2,
BNIP3, CACNG2, MARVELD2, HBG1, CDK20, MAGEL2, LMTK2, ITGB5, GLIS3-AS1, C8orf34, CLEC3A, CFAP299, FBXO3, AWAT1, CARNS1, IL13RA1, MRM2, ADAM2, ARHGAP12, LOC154872, BRD4, CHRNA10, LOC647983, CFLAR, SGF29,
LMAN1, LOC202181, MYH9, IL17D, HSPE1, CDRT15P2, HS3ST5, RPP38-DT, ERICH2, IKZF4, DDX17, GRAMD2B, LY6E, CARNMT1, BLCAP, LIMD1, CAMTA1, MPP4, LYZ, APTX, C16orf46, GJB6, FLNB, JPH3, DCHS2,
C14orf93, FNDC4, CAPNS1, GBF1, HNRNPAB, ARPC4, CCDC82, GRAMD1C, LIN28A, INO80D, FN1, ABHD1, EXOC7, GOLGA8N, C3AR1, CXCR4, LINC00311, ARL14EPL, ETV3L, IL36B, FAT4, FAM117B, DUSP12, LOC440704, DMRTB1,
ATP5F1A, LOC645937, CSNK2A3, APOLD1, LYSMD1, MCL1, CUTA, HHEX, HARS1, ISLR2, MED13L, FLJ34521, ARL2BPP3, MST1R, ALAD, GALK1, DAZ3, LINC02210, GBX2, DPF1, GNA15, MFSD11, MOK, KLF6, IMPA2,
SLC67A2, MTMR1, GNL3L, AKR1B15, IFI27L2, ATP2B1, GRPEL1, C15orf61, FAM20A, AIF1, CSF2RB, CMTM3, CD177P1, JMJD6, CRMP1, RMP64, LIX1, GAREM1, CHMP4A, PEAK3, FASLG, FAM221A, CYP2C19, PRXL2B, CELF6,
MAVS, LOC389033, DHX8, ALDOB, FAXDC2, MED28, FASTK, MRTFA, EIF2S3, ZFTA, ABCA13, KIRREL1, LGI1, MPP1, CDKL1, LSM14A, HOXA4, CPM, CNOT10, HSP90AB3P, CAPN13, LRRC63, MRPL34, ALKBH2, ISCA1,
EGR1, CIC, C1orf35, BET1, CHML, HECTD3, ISCA2, MAFA, KLHL9, FKBP1B, MLNR, AP1S1, MOB3A, DEFB103B, FCGBP, CAT, BRPF3, ELOVL1, FYCO1, GATM, FEM1C, KISS1R, EPS15L1, ADH1B, HS2ST1,
DLK1, CAPN3, KLHL14, GAPDH, CYP2R1, C6orf132, CAPZA3, NIBAN1, IFI44, ATP2A2, FANCC, CPNE2, CANT1, HIF1AN, ACKR2, MAP3K3, G6PC3, ANKFN1, CNOT4, HOXC4, IAPP, GJB7, CCT2, CELSR3, PHF24,
ERVFRD-1, MYH15, DDX51, KRTAP19-1, APBB1, HRH1, FLJ38576, DDX46, LRAT, ASB4, MYLK2, IFI6, LOC645877, CH25H, CDC42, CHI3L2, IGFL2, DUX4L11, ANGPTL7, HSPD1P1, CIBAR1-DT, HECW2, LOC441870, GLYCTK, LOC642943,
BABAM1, FBXO32, LAGE3, DEFA3, H1-0, BLTP1, CCL4, LRRC4C, BCAT1, MUC4, GDPD4, KLC2, HERC2P2, FAM171A1, LY6H, LOC644662, KRTAP24-1, EHHADH, KCNA2, GOLGA6C, H1-5, GCLM, PHETA2, ABHD15, IPCEF1,
IFIT1B, FAM90A11, COMMD2, LOC653581, LSM14B, FAM184B, CALB2, CCDC34, MPHOSPH6, KBTBD7, BMPR2, EIF4E3, FLJ36848, DCPH1, KBTBD11, LOC256374, GAS7, GCAT, KRTAP21-2, CREBL2, C11orf65, LRRC57, KRT35, LIPI, HMGXB4,
CHURC1, ADAP1, PRDM10-DT, IGDCC3, CDC5L, AS3MT, FAM90A7, CTAGE10P, ARHGAP5-AS1, MAP6, TMEM267, KAZN, FARSA, DDI2, MID1IP1, LMX1B, ERP27, KLRF1, IGFBP1, DYNC1I1, FIG4, COPG1, BBS7, HOXA10, ARMCX3,
FHAD1, C9orf57, LDHA, MYCBP, AP4B1, LSM3, H2AC11, ADPRHL1, CSTPP1, COG4, LINC00900, CYP2A13, DOP1A, LRRC4, LOC646938, HACD2, INKA2, CRYBA1, MACROD1, CRELD2, LOC339529, C4orf51, CYTOR, GSC, EEF1D,
LILRB4, DSN1, LOC400099, DNMBP, CAPN15, AKR1E2, AKAP8P1, CCDC81, GLRB, CGNL1, CC2D2A, KRTAP12-3, HSD17B1, GNPDA1, FAM76B, C1orf105, BRMS1, IQCJ-SCHIP1, MORF4L2, KIF14, GHRHR, FECH, HERC5, FAM131A, GSTM4,
MCCC2, CDAN1, LYRM9, CEP76, MRPL24, ANKRD33, AQP10, DOCK4, LOC441722, ANKRD24, KCNQ1, MCAT, TMEM273, CLN3, GPD1, DYNC1LI2, MDK, ANKRD52, AMD1, FAP, CYP4F11, EOMES, MAGOHB, GABRR3, FBXL18,
C2CD4C, GMFB, RFLNB, ATE1, ATL3, CLDN22, LOC643520, LIPJ, LPAR5, MAP4, KAT5, ANTXR1, ACTR3BP3, DLX6, KCNA1, IQCF3, LINC01118, HAS1, MTSS2, ANKRD17, CENPT, ACOT1, GPR65, CTAGE6, IDI2-AS1,
SNORC, ARFGEF2, MAGEB1, GIMAP5, C7orf33, GRM6, CMBL, EIF3F, HADH, CCAR2, CUEDC1, KAT8, MEP1A, FLJ43315, CXXC1P1, GTF3C5, CLMN, S1PR3, BIRC2, SLC60A2, LOC646730, MYO9A, BTBD19, AZU1, ANGPTL3,
LURAP1L, LOC93432, GUCY1B1, DLX1, MSX2, ALG3, LAT2, ARL10, G3BP1, ALMS1, CYP3A7, CCNYL2, KGD4, LINC02915, LHFPL3, ASXL1, ATG2B, ANKRD46, HDAC11, FSAF1, MUC16, ANAPC7, CCDC167, MIR7-3HG, ARF2P,
AMIGO1, CIBAR1, MBD4, HGD, HSD3B1, MRPL10, LINC01189, METTL23, E2F3, MAGEA5P, BANP, DCK, FAM230B, H1-2, CABP2, ETFRF1, STMP1, ADAMTS19, MYL6, HTR3A, MORF4, DRC10, ITGA7, ENSA, CEP192,
MRPL45, ATP13A1, IL1RAP, RTL10, ALX3, LOC642423, LILRA6, EPHA5, CDK6, ENTPD4, BLM, CD3E, GLIS1, LCE1A, HENMT1, MTRFR, DHFRP1, HOXD10, CSTF1, HCN4, LMNTD1, LINC02870, CERK, DSCR10, COX7A1,
SUGT1P4-STRA6LP-CCDC180, MSX1, KRT10, EVI2A, BMS1, LRBA, CLCA1, LPAR2, ARHGEF6, TEPSIN, LCN8, BTF3P16, FKBP8, CCNYL1, GOT1, DLG3, CLCN6, IL17RA, FOXI3, AARSD1, HEATR5B, GNS, GNAS, ATP12A, GPBAR1,
FLJ16423, DUSP1, BICRAL, BID, C16orf90, MEOX2, MCEMP1, ATP2B2, GPRC6A, FGD1, KLHDC8A, LOC646012, MMP7, CDKL5, C1ORF134, EPHA2, GUCY2F, LOC730668, CCDC73, HSPB2, CFAP70, ERG28, KIR2DL2, H3P16, BBS5,
FLT3LG, MPEG1, LINC00842, MBOAT2, CD2AP, CCDC85A, CTAGE1, LINC01000, AFDN, BBS12, ASAP3, ASMTL, DAGLA, ANLN, HDAC10, CBLC, COX6B2, MAP3K10, MCU, CDK11B, ANP32BP1, GBP4, ITGB3, CEACAM5, ANKRD13C,
GCDH, NDUFAF8, KCNA6, KRTAP13-3, KHDRBS3, DNAJA1, LOC642669, DNMT3L, DOK1, ESM1, ARHGAP33, B3GALT2, EFCAB14, GEN1, DHODH, FAM156A, BANF2, NAAA, LRRC18, LHFPL3-AS1, LRRC37A5P, MARVELD3, AARS2, AP3D1, MIF,
HNRNPA1L3, ABCB5, LOC441052, GPR173, ANKAR, CHAD, AMIGO2, KCTD8, AQP12B, DPP4, GTF2H1, CD81, FLJ45872, KCNJ13, CFAP126, BIVM, EMC10, ACE2, ETV7, CACTIN-AS1, CEP135, CRYAA, ABCA8, LINC00575, CHN2,
MYBBP1A, CHP1, CACNA1D, CFHR3, MUC13, CD52, INTS13, DMRT3, ARMC7, KNG1, KRTAP5-6, KRTAP12-1, EPS8, MAMDC2, EPDR1, FBXL14, RIGI, GTF2I, AICDA, LINC01501, C1orf159, GGTA1P, ADAMDEC1, DNMT3B, FCSK,
IFNA13, COL14A1, CASP3, ARRB1, MTHFD2, HDAC1, ANXA8L1, KDR, ECRG4, ODAD1, FRMD8, ELP5, ABCA1, METTL26, ARF5, EFHD1, LOC653453, H4C16, MGAT4A, ENC1, ARV1, ADCY8, KRTAP4-6, FKBP3, C10orf126,
CLK3, CD27, EIF2AK3, ANKRD9, KAT2A, CHCHD3, GCK, KCNQ2, MAPRE2, LOC402269, ASPG, DET1, DCAF13, KCNC4, HABP4, C13orf42, KRTAP5-7, BBS4, GRB2, ACTL7A, CAMKMT, BAP1, C15orf40, CARTPT, MATN2,
KLRB1, MEGF8, LOC151760, MEX3B, CHMP4B, AP1M2, CTCFL, B3GAT2, ARPC1B, FABP5P9, KRT33A, MTX3, DPPA4, ATP6AP1L, ALPK3, FKBPL, NAA60, INTS15, HIRA, GOLM1, CYB5A, CALHM3, DGKQ, MYOG, DGUOK,
JPH2, MBTPS1, IP6K1, HYPK, COX7C, MTDH, ABCA4, PGCKA1, H2BW2, SPINDOC, GDAP1, DCAF10, DNAJC12, EDC4, ARIH2, ARVCF, CNGA4, MLANA, EXOSC6, ANKUB1, AGT, ELAC1, DDIT4, CDH18, H2AC7,
JAK1, MANF, BRAF, GOLGA8A, DDB1, CHRM2, GLE1, CYP11B1, C8orf82, SPMIP4, LINC02693, MESTP3, CCNG2, ALS2CL, HLA-DRB1, CYSTM1, ANTKMT, LRRC58, CHIA, KNTC1, IP6K2, CYBC1, LATS2, CDKN2AIP, GFOD1,
LOC729316, CDK18, TLCD3B, FHL1, GZMB, LRRC41, AEBP2, FBXO25, STUM, CD46, TEX47, HMX2, LRRC59, FLT4, KRT42P, ELAVL2, HMG20A, MTERF1, APOD, LOC643438, MYH11, DUX4L17, LRRC2-AS1, CPN2, DCAF8,
BAG1, CNMD, LOC729078, ATP5F1D, MAPRE3, BEST4, HTT, MPV17, FAM135A, MCOLN3, CPEB3, ITSN1, CFHR4, MON2, DCUN1D1, FCGR2A, EVA1C, CARS2, FGFBP2, DEGS1, B9D2, BCL2L2, DNAJC30, HECW1, ASIC5,
MTRES1, FCGR1A, HYKK, KLHL13, GTF2IRD2, INSIG1, H2AC14, LOC441528, FBXO21, CDK15, ATN1, CAPN1, FIZ1, DNAJB12, H1-10, L2HGDH, ELL, IGSF9, LRRC61, EMC3, ARMH1, CUL5, CDC20B, FAM99A, BOP1,
GEMIN6, GRK5, DENND4A, EPHA10, CEBPB, DYNLL2, FOS, LOC644961, KTN1, CD96, DNAH7, APIP, EFNA3, CPS1, CFI, GTF2F2, MASP1, ICMT, LUC7L3, LRRC52, MAGEC2, CNPY2, EPOR, DYNC2LI1, LAMB3,
ARRDC2, AXL, HDHD3, DHX36, GTF2H2, CDC42EP3, C17orf100, DYNLL1, SLC75A1, C16orf54, ETS2, EXD3, ATF5, LRRC75A, AFM, KDM6B, AREL1, HCST, IGFBP3, GPAT4, IKBKG, AMBP, DHRS3, LDHAL6A, FAM90A6P,
HSP90AA5P, ARFIP1, MGP, ADAMTS4, ARHGAP26, LINC01547, MS4A12, CRCT1, KIRREL2, FBXO45, FAM133B, EDDM3A, MAK16, ALPK2, MIDN, FAM9B, CATSPERB, DOCK7, HOXA6, GNLY, MASP2, METAP1, MCUR1, ITGAM, GOLGA6L1,
CAPZB, IL19, LRRC25, IFNG, DUSP18, CASKIN2, BLVRA, C5orf46, GLRA1, IL36G, FBXL16, DSPP, HCN1, ATF4, CHD1, C22orf15, ACY1, BIN1, KCNJ5, LYPD6, FLJ39080, HOOK3, HAUS2, COQ10B, DRD3,
BRD8, CHRNE, LOC441155, MRGPRG-AS1, KRT73, CRIPAK, FUNDC2, LOC653513, NAA20, CNIH4, LINC00308, ANKS3, CRISP3, DOCK5, LINC00482, CNGB3, IL2RG, BECN2, ETHE1, LINC00527, ACY3, GALNS, APLN, ITPRID1, MLLT10,
MAEA, EIF4B, LOC390933, CLCNKB, FAM86B3P, IMMT, LOC645485, FCRL3, GPR132, MACROH2A2, KMT2B, GPR82, CST6, BMP2KL, GABRB2, COX20, KCNJ9, EIF3D, ARHGAP18, LPGAT1, DRD1, IRS2, CALML3, DHX33, FANCF,
LRRIQ3, FUZ, EME2, LGI2, LRIG2, MYBL2, MAF, CASZ1, DEFB113, HUS1B, FPGS, ANAPC10, APAF1, DGKA, EDEM3, COLEC11, CYB561, IER5L, SAXO5, HOXA11, LOC339902, ACRBP, KDM5B, AKAP4, LNPK,
IL5RA, LINC02167, GSTA3, ARLN, JUND, ITGA4, HSP90AB5P, ANP32D, MCTP2, HSD3B7, KCNE3, HEBP2, CBR1, ECPAS, CCL21, MYH4, CPB2, DNAJC6, FOLR3, LCN12, CCL18, DPY19L2P4, CD3D, DPH3, MYL6B,
GAGE12G, ABHD17AP1, MAP7, MAP3K21, ADAMTS3, ABCC6, DDX20, ABCA2, CERS6, AANAT, IDH3A, IDNK, MCPH1, CREG2, DNMT3A, LOC390760, MXD4, DPPA3, C1QTNF7, CMAHP, ITPRIPL2, KCTD12, GMPR, RETREG3, LOC646903,
ZNG1C, DDX19A, CRABP1, DYNC1H1, CHD8, INSL5, CBLN1, MTFMT, VCF2, LRCH4, GRIA2, CRISP2, BMP5, LHX1, ITIH3, LYPLAL1, FAM107B, FAM20B, SLIRP-OT1, LINGO1, MBD6, CMTM6, GP2, DENND1B, DSCAM,
HCG9, CTNNA3, DMTF1, LOC643339, CDK2AP2P3, CNTNAP5, GOLGA2P2Y, CRYBB2, ACTR3BP5, DBP, HMGB1P1, ARG1, SINHCAF, CCNC, LOC642515, DUSP22, GFRAL, CHAF1A, ABCE1, ADGRL2, JAKMIP2, IFNA10, CDH7, DACH2, DMBT1,
CADM4, EPHX3, H1-4, LYPLA2P1, LOC390846, ARHGAP30, CRK, CIB2, FARP2, LOC284344, ERCC6L2-AS1, LAMA4, CD163, MTMR2, MCM9, MTNAP1, LRRN1, HAS3, CCDC39, ATP1B2, MEF2B, MC2R, ANKRD10, CNEP1R1, CRABP2,
CDK10, CEP63, GNAT1, KTI12, ANKRD49, LYRM7, ELP6, CALCB, LOC644090, ACD, CRISP1, IKBKE, PAXX, C3orf22, LOC340089, CACNA1G, FAM90A27P, IFNA21, DDC, PLPPR5, ADCK2, TAFA3, ASAH2, DPY19L2, GLRA3,
MEP1B, TSLIG3A, SHLD2P3, MATCAP2, CENPI, DCTN3, GOLGA2P7, LOC651714, LIMD1-AS1, BUB3, BTN1A1, EMC4, ATP11C, MGST1, ARID3A, FSCN3, IGF2BP1, LGI3, PGGHG, GABPA, SPACDR, HIGD1B, GSTM3, LIN37, MYO1E,
GRID2, JHY, CIITA, GPR148, KDM4B, CYCS, MRPS6, CYP7B1, DNAJC2, GORASP2, C11orf21, IL9RP2, F2RL3, MEGF10, COX5A, FLRT3, DAB1, BIRC6, KIAA1217, DRC11L, B3GNT4, ASIC4, BTBD10, B4GALT6, KRTCAP2,
BHMT, DKFZP434E1119, AGGF1, HEPACAM2, ANKRD62, N4BP2, HABP2, FAM229B, MAF1, LGALS3, MIPEP, HELB, IRX1, GTF2H4, LINC00243, KRTAP10-7, CUX2, C14orf180, CPSF4L, HNRNPM, MSANTD1, SPMIP3, CYB5R3, MMP8, COPS7B,
SPMIP6, C1orf53, ADCYAP1, MMS22L, FGD3, CRYM, HS3ST3B1, MC5R, DVL1, MTF2, MYLK4, C1QBP, ITGAL, LOC646588, AGAP7P, BPGM, CRYGD, KCNN3, LOC442060, EID1, IYD, H2AC12, CACNB2, MED14, DUSP4,
CXorf58, C2orf66, CASQ2, GOLGA6A, GBE1, MAP3K5, GJB2, FZD2, ATOH1, INSL4, BBS2, DHX37, BTBD7P1, APOBEC1, CD200, KLF16, CSTF2T, MYL12B, LINC01260, FOXE3, ASB7, DYM, MCM10, ARID5B, DCTN2,
LSM7, FSHB, DDX28, ARHGAP21, FOXO3, CIPC, PLPPR2, MEF2D, ERICH5, BRME1, GREM1, LOC727799, HLA-DPA1, DLK2, FAM90A10, GKAP1, IL3RA, HEY1, EIF3E, ERICH6, ARHGEF1, C2orf15, IL1RAPL2, EPB42, LOC51145,
CDH6, LOC390937, CABP5, ANKRD55, AGTPBP1, IMP3, AASS, CYBB, CD151, HNRNPA3P1, LMF1, HLA-DQA2, H2AZ1, LOC644249, CTSA, SLC71A2, API5, EEF1A1P12, FUS, JPT1, BCKDHA, ELMO3, MT3, AFAP1L2, MYO18B,
AIFM1, GSPT2, CLDN2, C19orf53, LYNX1, LILRA3, FAM86C1P, HBA1, GAB1, HIP1R, HBG2, FKBP2, SLC71A1, CERKL, BCR, ATAT1, FOXN3, ADPRM, DIP2A, ABT1, CDC23, ADGRG6, KLC4, ALOX15B, GUCY2D,
KIR2DL4, LTB4R2, KHDC3L, ICAM5, HLA-F, KRTAP2-2, FBXW7, BAZ1A, INTS2, FAM162A, KLF15, IL27, DDAH2, COPG2, ATP5F1E, LOC440910, ARL9, MYRIP, MEF2A, BROX, LOC284395, INA, SPATA31F2P, BTN2A3P, TENT5A,
AASDH, HCG27, CCZ1B, ARHGAP9, CDC7, CRP, SPATA31H1, MAPDA, FDPSP7, EEIG1, CLEC2A, ITGAD, FMNL3, CNKSR2, LYG1, IGFBP5, LCT, DORIP1, CAP2, ECE1, DNAJB14, ACSM3, FLT1, MCHR1, GTF2A1L,
CYP4F2, CFAP74, GPR78, CELF5, KCNE1, INTS3, IL33, ABHD10, DPH2, GDPD1, CLVS1, DUX4L8, MDP1, CFAP45, ACOX1, SACK1D, F8A2, MRFAP1L1, EIF2S1, GUSB, CHCHD2P6, LOC284009, DOHH, MRPL16, LOC128192,
INHA, LIFR, LY96, CATSPERT, CST9L, KRTAP27-1, KLHDC7A, DEPDC1B, ELAPOR2, NAA30, IL15, IL10RA, GDF2, CTAGE9, ATG16L2, LINC02249, FBXL21P, MRPS10, ABITRAM, RUMY4, CASP16P, EHD4, LHFPL2, KIAA1586, LOC646976,
ANKRD36C, BORA, IGLL1, KRTAP3-3, ANXA7, ACOT2, CDH20, ALDH3A2, HS3ST3A1, HMX1, ATP1B4, IGIP, KHNYN, FANCM, HECTD1, CEP120, MEN1, CDK17, ERO1A, ADAMTS20, CNP, CDK9, GRIK3, CR1L, ENDOV,
COX11, HINT3, RTRAF, CFP, CSRP3, DCDC2B, KHDC1, ADAM32, MT1H, HNF1B, HNMT, FGF9, CRIP1, FAM174B, ENOX1, HTR2B, MAP7D3, APOC3, DMAP1, EDA2R, DNAH9, LUZP4, LRP3, HRNR, LY6K,
KLHL22, LOC285500, LIPA, FAM3C, LOC646021, IPO5, FAM161B, ALG1L6P, HSF5, CHGB, FAM231A, BCKDHB, ADGRV1, MAP3K13, LOC400958, HTR1F, EIF2S2, CHAMP1, ARFGEF1, EGF, LCE3B, EIF2B4, MMD2, GABRA6, MT1DP,
DDX24, EIF2B5, C1orf74, AKR1B1, LOC642335, METTL17, CD180, AREG, CHST11, DUSP21, CSNK1G2-AS1, MAB21L3, MCF2L, ZNG1E, LOC645321, JAKMIP3, LATS1, HOXB3, ATP6V0D1, HAPLN1, GAS6, DNAJC14, CNKSR3, LINC00607, RLIG1,
CSN2, CNTNAP2, GMCL1, HLA-DOB, JRK, ATG12, CSDE1, CYB5R5, GPR39, BPI, EBF2, ASTN2, C19orf48P, DHX38, MAT1A, ACSF3, BSDC1, ACSBG2, CCDC70, LOC345051, KREMEN1, MED12L, IGFBPL1, MRPL32, LOC402715,
MKLN1, ATP8A1, CCDC183, LOC647654, ARHGEF34P, HGH1, MARCHF2, MARCHF11, SCP2D1-AS1, SHFL, SACK1C, BET1L, ADAM20P3, HMGN2P7, LGSN, LOC402644, LOC642776, AQP3, ABRAXAS1, LOC391343, BARHL1, DOCK11, BRINP2, GAS2L2, DCANP1,
LRRC37B, CUL7, C1orf226, GGT6, CCT8L2, CHAF1B, STEEP1, FGF13, MS4A4E, MINK1, CKS2, CATSPERG, CXCR1, ECHS1, IQCF2, FASTKD2, ARHGAP25, KRT18P36, AP3S1, CIT, DUX3, ANKRD36B, DCBLD2, CNOT7, CISD2,
COQ10A, CEP162, GSPT1, KLF8, IQSEC1, CASR, CHRNB3, DDX3X, GP6, BTBD3, GPR52, LYPLAL1-AS1, AGAP4, COL8A1, HMGB2, MAP7D2, FSD1, GINS2, KCNF1, LOC391359, EPHA4, BEST2, CHIAP2, FXR1, FGFRL1,
INPPL1, HTATSF1, GUCY1B2, IQGAP2, AGPAT1, CPXCR1, ATG5, FLRT1, FAM27D1, HMOX1, MTTP, MFRP, MRPL1, FUT2, EBLN2, MMP26, CLK1, FES, ERC1, ADRB1, ABCF2, COL6A4P2, DCAF17, MBD3, CCR1,
IMMP1L, FUT3, CCNA1, M6PR, DUSP15, CX3CL1, CLYBL, ALYREF, CCDC89, DCPS, IRF4, LINC01122, BPIFB1, GRIK4, FGFBP1, ADGRE5, FCHO1, GBP6, B4GALT7, MAPT, LOC729458, DEPDC5, MAGEB16, ASS1, GDF1,
BRIX1, LINC02906, FLCN, CDC20, BTRC, ANKK1, DNAAF8, METTL3, MTFP1, FAM9C, INTS6, CTRB1, DRAXIN, EDA, TAFA2, EPPK1, IQUB, IGKV1OR10-1, CD99P1, MYF5, ANKRD23, METTL18, ARMCX7P, CCDC160, TEX55,
INPP5A, FABP4, IGFBP6, PEX39, LINC02905, GPC5, ATF7, DNTT, GLOD4, KRTAP9-4, WDCP, FTH1P19, LAIR1, ADD1, MPV17L, GALM, CENPH, DAW1, CMPK2, BMX, HELQ, C14orf119, LYST, DNAJA3, CRY2,
CLIC3, CREB3, C2, FASTKD5, KIR3DX1, FN3KRP, PLPPR3, MIS18BP1, ERFE, LSM8, ADAR, CT83, CBFA2T3, COL4A4, MRPS15, LHFPL5, IL24, LINC01128, MMP25, UTP4, AQP4, CXorf38, KIR3DL3, CCL5, CBLN2,
LOC649330, ANO2, CHIC1, KIR3DS1, CST3, DDX50, CBR3, CES4A, DEFB105A, CHCHD4, ALG1L1P, DNAH12, MAPK11, C4B, PUDP, GPRIN2, CNTN2, GMNC, DGKG, HSPB8, FERMT3, BCL7C, IFI27, ABHD12B, DNAJC5,
DPY30, MS4A7, MRPS2, AGTR1, CFAP157, DNTTIP2, ELL2, B3GNT6, DUT, TIMCC, LIPT2, CD24P4, MTCP1, CKLF, MYBPH, EXOSC10, LINC00189, HOXA2, MRPS35, MMACHC, ARR3, MAP1LC3B, ID2B, ABI3, CYP11B2,
FAM181A, GRIN3B, GNG13, FRMD6-AS1, ANKRD20A18P, FAM106A, FIGN, ASB13, CDC42BPB, CASP12, ICAM3, DIS3, KRTAP1-5, DUX1, HOXD11, CEACAM19, ADK, DENND4B, IQCE, BLVRB, ANO1, HMGCR, EXOSC7, LBP, CPED1,
FBXO31, CBFA2T2, EXT2, MBNL3, KRTAP4-7, HDIP1, JAM3, GGPS1, FOLR1, C22orf42, ALPP, DDO, EFNA4, GRM2, FAM186B, EXOC5P1, RMC1, CFAP95, CD1D, CCL3L1, IPO4, KRT2, MIER3, CLIP1, CDHR3,
DPP9, HNRNPF, DRC11, ARHGEF3, AKR1C2, CLDN23, CEP78, LINC00520, CCDC42, CAPN7, LSM4, HFM1, DGAT2, LHX9, ADRM1, CDC42EP4, HSPA12A, FIMP1, GCG, SNHG29, LOC442427, KLRD1, FAM177B, CLEC14A, AEN,
AOC3, HILPDA, LPA, CAB39, FAM186A, C1orf116, LINC03033, FLJ46875, DNAJC7, ABCB4, ERMAP, GRIN3A, FSD1L, ADA2, CACNG3, LOC253573, NAALADL2, GPR160, BCOR, CA7, LINC00954, CYP26B1, ETNK2, ARC, AGPAT2,
FAM47C, FGFR1, HCCS, ITIH6, ICE2, MAFG, EP400P1, KLF10, LOC391092, ACTBL2, MEGF6, LETM2, CFAP119, LMO7, ACTR1A, CABIN1, RUSF1, IL36A, MIR99AHG, LINC00526, ERCC6-PGBD3, LOC645529, COG1, ASCC3, GPR26,
GLIDR, CUL4A, DSCR4, MSRB3, MT4, RUMY2, MB, GK5, CIDEA, ARSL, EIF5, CD300LD, LCN2, CD276, CLCA4, ARSB, ADRB2, MAP4K5, AMBN, EHD2, KCNN2, MRPL2, GOPC, CKS1B, ADGRF1,
FXYD1, DGCR6, DCTPP1, AXIN1, CHD4, FOXD4L6, CYB5R1, LINC01588, CNRIP1, MS4A3, MGME1, CLLU1, HIPK2, EMP3, TSBP1, TMT1B, DNM3, CBLN4, LOC644584, LARP4, MATN4, HTATIP2, LAMP1, FKBP15, MUC12,
FDX2, CDKL4, CD2, ANKS1A, MYH8, CHRM4, CDK11A, EFCAB5, H3C1, CREBRF, AQP5, MAGEB4, LOC642381, DHFR, GALNT13, IGFL3, IK, LAMB1, CPPED1, CLDN10, LOC139542, LOC102724334, CLK2, HNRNPDL, BAX,
EPAS1, LMBRD1, LDLRAD4, KLHL20, EPS8L2, EFHC2, KLHL34, CYP2S1, LOC646927, MARVELD1, FAAP20, IGLON5, DCAF8L1, CDRT15, GPR3, IL22, CAMK2B, HYAL3, CAMLG, ASAP1, GLB1L3, ADRA1A, CNTF, CTBS, LIME1,
ELOVL2, CGB3, CAMK1G, COPS8, ATP8B1, KRTAP10-4, ATP9A, MED7, AGAP9, GPR179, KDELR1, KIF9, ETFDH, IZUMO1, KLHDC10, CCPG1, GNRH2, MEPE, FXYD3, ATG2A, ATP5PO, EIF5B, KDM5C, LECT2, ITPKA,
ANKMY2, ARMCX2, CEP19, C9orf40, MLEC, HRC, IMP4, LRRC4B, GNL1, LTA4H, LRATD2, IARS2, KMO, H2AB1, FANCD2, CT62, ALKBH6, LGALS14, FOCAD, ATXN7L1, IER3, EPM2A, C12orf57, IDI2, MXD3,
SNHG32, GNAT3, EML3, LOC647275, LCTL, CD24, CLEC4M, CFAP141, LSM11, C6orf120, C19orf81, ERICH3, DLX5, ELAVL4, ABHD17A, ACSL5, KPNA3, KEL, ACTN1, BTBD17, MTMR4, FAM124B, CXCL12, INIP, FRRS1,
MXRA7, FOXB2, IGSF8, ATG4D, MED22, CFAP43, KRTAP10-10, ACR, KCNJ1, GPT2, KPNA5, ENDOG, AMT, CFAP184, OGA, LIN28B, CXCL1, EXOC6B, CNTNAP4, MRPS11, GNA14, MYOM2, AMER3, DNAH3, GPRIN3,
EFNB2, LMAN2, FAM90A24, HLF, CAMK1, KAT6A, ANAPC11, STYXL2, H2BC12L, MRPL35, FSTL1, KRT83, CCDC87, FAM174C, DDX12P, FABP2, ATF6B, ARMCX5-GPRASP2, MGST3, MOGAT3, CDON, DNAJC18, LANCL2, ATP5IF1, CREB1,
CFAP97, LRMDA, ACP4, APOE, IPPK, C19orf18, AIDA, CDC27, CYP1A2, CTNS, KIAA0825, ASZ1, GLS, ATAD3B, ANXA6, IQCN, DHX9, HCAR3, HOXB6, ABHD17B, BORCS7, DSTN, CCDC57, KIR2DS4, BTN3A2,
DCX, CHAT, LINC02899, CHST9, MUC1, CFAP210, HIC2, CABYR, CRACDL, CA11, BRDT, ADARB2-AS1, CBLN3, CEP20, KIAA1210, CHMP6, MUCL1, EFCC1, LOC402175, APOM, LRIF1, DOK7, ELMOD1, LRRC32, LAG3,
CDK5RAP1, HNRNPA1P32, APOL6, CCAR1, HEMK2, DNAJC4, ACOT4, GRIN2C, CCL1, FBXL15, MYBPC3, HDAC4, CYSRT1, CCL17, HAUS6, GAN, ARHGAP11B, LOC440786, GLT8D2, LRIG3, MAGEA13P, GLYR1, CLDN3, KYNU, GSK3B,
BTN3A1, MX2, MED16, LIAT1, ACVR2A, IKZF1, H6PD, KRR1, LRRC45, DPM1, LRRC2, MRPS30, BFSP2, GPR83, ANGPTL2, LAD1, DOCK2, HTR2A, IQCF5, CBL, SACK1E, LOC131055, ARL5A, ETV5, ANKRD30B,
ANKRD28, DTX1, KRTAP4-8, MGAT5, HOXA1, CCDC117, MRNIP, CAMP, MRPS14, ANKS4B, CLEC6A, AVPI1, DKK1, C8orf17, CD99L2, EIF4EBP3, LTF, CNTNAP3, HNRNPA1P63, ATF2, CCDC125, HELZ2, MBLAC1, EEF1AKMT3, ACAT2,
EXTL2, CDA, LINC00269, GBP7, KRT77, MROH9, ASPM, CLPSL2, GPBP1, CYP4V2, ATM, BNIP2, FGF11, ODAPH, EIF3CL, GOLGA4, KRTAP5-5, MED24, MAGEB18, CREB3L4, CLIC5, MRPL14, CCL3L3, CLUL1, MED15,
CMPK1, GRHL3, FAM153CP, CCDC97, CFAP20DC, ASH1L, LINC00865, DUSP26, DUSP29, ASAH2B, ICE2P2, KRT5, HOMER1, NACC2, FPR2, HDGFL1, ITFG2, BMP2K, CLRN3, MVK, CHID1, CT47B1, CFAP96, DAZL, LY6D,
LINC00862, LOC284912, LOC126860, IFITM3P2, ERF, KCNH7, EEF2, GSTCD, MAN1A2, AVIL, MRPL11, BACE2, KLC1, ABI2, ARHGAP35, AKIRIN1, EPRS1, KCTD10, FDFT1, RIPOR3, ECH1, DHRSX, FBXO7, COPE, IL16,
CARM1, ANXA10, CRYBA4, ANXA5, GPD1L, CRTC3, CSH2, GLI3, EFTUD2, CTF1, CFAP144P1, PABIR1, CENPBD1P, LOC127011, MPZ, KRTAP10-11, GARS1, CYP4F3, C4orf36, MYCLP1, DKK2, KERA, CD300C, CIROZ, MARCHF7,
FGF20, AMHR2, BTN2A1, LOC441511, KRTAP22-1, LINC02908, FOXN2, HEXIM2, ARSD, EIF3J, ATRAID, CRTC1, DAXX, DDAH1, GP1BB, ADCY1, CDT1, ARRDC3, GPR21, GPATCH8, KRTAP9-9, MAGEF1, CTLA4, LOC646179, ITSN2,
AURKB, FIGNL1, ITGA11, HSPA1A, LRFN1, GATA4, SHTN1, ESPNL, METTL16, LCE1E, LYRM4, DPPA2, MOB1A, DNAJC28, DPYSL5, DLEU2, ARSJ, LINC01560, DUX4L1, NIPSNAP2, CASC15, CCNK, METTL24, MIR3667HG, AHCYL2,
C6orf141, MATR3, ASB9, CFAP53, MYRFL, DNAH17, GSTM2, CXCR3, NACC1, LOC401068, MORN2, KIF3C, AHSG, GADD45GIP1, JAK2, EFHB, MR1, IL21, LDHAP3, ANKRA2, MAP9, GFPT1, KRTAP19-5, MTX2, MIEN1,
HEXA-AS1, CASP4, MAST1, KANSL1, DUXAP9, CRAMP1, FMOD, DNAJB6, COL2A1, LOC441347, MSH2-OT1, ACACA, GXYLT1P2, FIBP, ARRDC5, HTRA2, GPX5, LIMK2, CPSF3, EPCIP, HOMER3, DHDH, REX1BD, GDF15, CMTM1,
LYN, FNDC5, WASHC3, LENG1, HCRTR1, LGALS9B, ETNPPL, BCL2L10, ADPRS, FOXF1, CFAP58, CTSL, GRK2, KBTBD4, ELMO2, ALDH1A2, ITGA5, CLPTM1L, LRWD1, F11R, FGF12, MGC27382, FCRL6, ARHGAP45, FERRY3
